ZMYM5 (Homo sapiens): relations recorded in MSigDB transcription factor motif sets

ZMYM5 has its expression controlled by MAZ; PCBP1.